Organism: Homo sapiens
Source: ChEA3 tissue library, colon
Content: genes co-expressed with the factor in samples of this tissue

Co-expressed genes (300):
ZNF709, GM2AP1, HNRNPA1P63, AC074117.13, LL22NC03-123E1.5, RP11-502M1.1, TSPY11P, CDY22P, OR9G2P, ADAM24P, MGAT2P1, MTND2P19, ZNF886P, RP11-499P1.1, AADACL4, PGAM4P1, OFD1P5Y, SSMEM1, RAB9AP2, KRT18P49, OFD1P11Y, OR2J1, RP11-242C24.3, RP11-1K3.1, BIRC8,
CDY7P, YBX1P9, RP11-504E21.1, KYNUP3, XKRYP6, PUDPP3, RP11-606P2.1, CICP13, CDY2B, CDY2A, RP5-1068H6.1, RP11-332G1.1, RP11-90P16.1, RAB9AP4, CTD-2535P7.2, PPIAP17, CDY17P, OR4G3P, SYF2P1, CDX4, RP11-2G1.2, ZCCHC13, AC007322.1, CTD-2535P7.1, RP11-345P4.11,
CTD-2311A18.1, RP11-216N14.10, ZSWIM5P2, RP11-294C11.7, YR211F11.2, OR9R1P, CDY1, MSRB1P1, PRAMEF27, ELOCP30, TRIM60P13, LCE3D, SRGNP1, RP11-154P18.2, GAPDHP17, RP11-108M12.2, TMPOP1, GALP, OR56A7P, RP11-692E14.1, OR4B1, RP11-554D14.5, GNAI2P2, XXYAC-YM21GA2.1, OFD1P4Y,
BTF3L4P3, MSGN1, RP11-54J7.2, RP11-459D20.1, RP11-349A22.2, OR11H12, RP11-66C24.1, RP11-348A7.1, RP11-758I14.2, OR10Q1, MAGEB4, CICP1, CCDC54, OR1N1, IQCF2, NTF6G, OR4G11P, OR5M2P, OR10J4, CTD-2183H9.7, RP11-640I15.2, CYP2A13, RPL12P36, FAM197Y7, OR5BB1P,
KLK9, RP11-216P16.7, KRTAP1-4, AC002523.1, GOLGA6L11P, AC127383.1, OR4D5, RP11-569D9.5, MTCO2P4, OR52S1P, RP11-81B23.1, FOXN4, OFD1P13Y, HTR3D, INHA, RP11-211A18.2, CTXN3, OSBPL9P4, RARRES2P5, UBTFL1, IGLVIV-59, AF238380.8, PGAM1P9, KRTAP3-4P, MTND4P1,
MOGAT1, RP11-448N11.1, RP11-790J24.2, XXBAC-B33L19.15, RP11-775E10.1, RP11-58H15.3, RP11-115D7.3, RP11-715F10.6, DPRXP5, RP11-30P21.2, GHRHR, RP11-513D4.1, ZPBP, WBP2P1, TEX13A, IL3, OR5W2, RP11-213G2.5, RFPL3, RP11-751L19.1, RP11-746P2.6, OR1P1, RP11-666A1.7, BCLAF1P1, RP11-703P11.1,
AGGF1P8, RP11-115A14.1, KCNJ18, OR5W1P, SMARCE1P7, OR8G7P, ADIG, SNX33P1, CTC-479C5.6, MTCYBP27, RP11-561N12.8, CDY1B, UBTFL2, OR5A1, OR3A3, RP11-266L9.3, KYNUP1, MTND5P22, IFNWP9, OFD1P18Y, TBL1YP1, CDC27P1, APOBEC2, OR8J3, RP11-244B22.7,
RP11-614F17.1, AC006366.3, DUX4L46, KRTAP16-1, XXBAC-BPG111L9.8, SFTA3, RP11-552E4.2, KRTAP4-8, RP11-498E11.2, FABP5P13, OR1F12P, RP11-1109M24.15, RPS6P16, RNASEH1P2, PRNT, RP11-366M4.6, TEKT5, OR1E1, OR6U2P, MRM3P2, CDY18P, OR13C3, OR9A2, OR7G2, ZNF619P1,
LRRC37A12P, TRMT112P7, OR6C6, TTC39DP, RP11-404G16.2, AC009477.7, ARL5AP1, GTF3AP5, CTD-2144E22.11, IFNA13, CTB-14A14.1, CCT6P4, OOSP2, KRTAP3-3, VN1R31P, SALL4P5, CTB-23I7.3, ODF4, FAM149B1P1, AC009518.3, OR10J5, OFD1P10Y, OR8S1, SERPINA13P, OR2W1,
OR7H2P, RP11-453D16.1, RP11-345K9.3, RP1-290I10.2, RP11-20D14.4, PPIAL4E, RP11-206P5.2, FAM197Y9, USP24P1, CDRT15P5, PRAMEF17, MTCO1P52, CCT6P2, HSFY3P, ANAPC10P1, OR5AL2P, PGLYRP4, RP13-395E19.4, ACRV1, OR2B2, POM121L3P, WNT3, AC093850.1, OR4F4, RP11-551G24.3,
CENPUP1, MTND5P17, NPM1P28, AF228730.13, SEPTIN14P1, CTB-25J19.1, RP11-332P22.2, OR6C71P, GPR83, ACTR3BP1, RP11-104H15.12, C1GALT1P3, MUC22, CTB-23I7.2, RP11-220H4.2, DUX4L33, DUX4L31, MED6P1, PIGPP2, DMRT3, RP11-86K22.1, H2AZP6, GOLGA8Q, KASH5, RP11-358N4.6,
GOLGA8T, OR1E3, KCNA4, FBXO39, RP11-56H16.1, MAP3K19, RPS3AP35, PTPN2P1, OR4A45P, CTD-2122P11.1, EIF4A2P3, VN2R1P, OR2V1, CUBNP2, HMGB3P12, ZNF689, POM121L4P, RP11-118N24.2, XRCC6P4, KCNJ11, OR52N5, OR2M7, TPRX1P1, RP11-702L6.1, RPSAP27

Transcription factor: FAM170A (family with sequence similarity 170 member A)
